# MP:0011396 abnormal sleep behavior

Organism: Mus musculus
Source: Enrichr library MGI Mammalian Phenotype 2017
Set type: genes associated with a phenotype

Genes (64):
- Zzef1 (zinc finger, ZZ-type with EF hand domain 1)
- Mdp1 (magnesium-dependent phosphatase 1)
- Fdxacb1 (ferredoxin-fold anticodon binding domain containing 1)
- Tmem79 (transmembrane protein 79)
- Far2 (fatty acyl CoA reductase 2)
- Stk16 (serine/threonine kinase 16)
- Hc (hemolytic complement)
- Prokr1 (prokineticin receptor 1)
- Heyl (hairy/enhancer-of-split related with YRPW motif-like)
- Myo3b (myosin IIIB)
- Stx16 (syntaxin 16)
- Dbn1 (drebrin 1)
- Ap4e1 (adaptor-related protein complex AP-4, epsilon 1)
- Pitx3 (paired-like homeodomain transcription factor 3)
- Mag (myelin-associated glycoprotein)
- Ahrr (aryl-hydrocarbon receptor repressor)
- Myh1 (myosin, heavy polypeptide 1, skeletal muscle, adult)
- Clvs1 (clavesin 1)
- Slc6a5 (solute carrier family 6 (neurotransmitter transporter, glycine), member 5)
- Cldn19 (claudin 19)
- Osm (oncostatin M)
- Dnaaf2 (dynein, axonemal assembly factor 2)
- Nrsn1 (neurensin 1)
- Lrrc7 (leucine rich repeat containing 7)
- Ghrhr (growth hormone releasing hormone receptor)
- Lrp1 (low density lipoprotein receptor-related protein 1)
- Rimklb (ribosomal modification protein rimK-like family member B)
- Ajap1 (adherens junction associated protein 1)
- Dnajb12 (DnaJ heat shock protein family (Hsp40) member B12)
- Tlcd5 (TLC domain containing 5)
- Foxo3 (forkhead box O3)
- Ncald (neurocalcin delta)
- Tmem151b (transmembrane protein 151B)
- Parp8 (poly (ADP-ribose) polymerase family, member 8)
- Kif3c (kinesin family member 3C)
- Pibf1 (progesterone immunomodulatory binding factor 1)
- Postn (periostin, osteoblast specific factor)
- Rnf10 (ring finger protein 10)
- Macrod2 (mono-ADP ribosylhydrolase 2)
- Ptpn5 (protein tyrosine phosphatase, non-receptor type 5)
- Cp (ceruloplasmin)
- Rnf13 (ring finger protein 13)
- Mylip (myosin regulatory light chain interacting protein)
- Irf8 (interferon regulatory factor 8)
- Pkp4 (plakophilin 4)
- Hsd17b1 (hydroxysteroid (17-beta) dehydrogenase 1)
- Tpgs2 (tubulin polyglutamylase complex subunit 2)
- Bzw2 (basic leucine zipper and W2 domains 2)
- Tmt1b (thiol methyltransferase 1B)
- Nes (nestin)
- Nat1 (N-acetyl transferase 1)
- Hsf1 (heat shock factor 1)
- Gpnmb (glycoprotein (transmembrane) nmb)
- Rab5a (RAB5A, member RAS oncogene family)
- Ptpru (protein tyrosine phosphatase receptor type U)
- Glycam1 (glycosylation dependent cell adhesion molecule 1)
- Kcnh3 (potassium voltage-gated channel, subfamily H (eag-related), member 3)
- Ppp1r9b (protein phosphatase 1, regulatory subunit 9B)
- Crym (crystallin, mu)
- Loxl1 (lysyl oxidase-like 1)
- Tmod2 (tropomodulin 2)
- Zfp689 (zinc finger protein 689)
- Tppp (tubulin polymerization promoting protein)
- H1f10 (H1.10 linker histone)
